Temporomandibular joint dislocation
Homo sapiens, Human Phenotype Ontology gene annotations

The lower jawbone (mandible) pulls away from the temporomandibular joints (TMJ). It is characterized by pain, clicking and functional restriction.

Identifier: HP:6000814
Synonyms: Temporomandibular malocclusion
Parent terms: is a Abnormality of the temporomandibular joint

Genes with this phenotype in their diseases (1):
- COL3A1 (collagen type III alpha 1 chain): Vascular Ehlers-Danlos syndrome (ORPHA:286, occasional)
